Organism: Caenorhabditis elegans
Source: WormEnrichr library GO Biological Process GeneRIF
Set type: genes linked to the term through PubMed papers that mention both

Genes (15):
- acdh-11 (Acyl-CoA dehydrogenase family member 11)
- acox-1.1 (Acyl-coenzyme A oxidase acox-1.1)
- acox-1.2 (Acyl-coenzyme A oxidase acox-1.2)
- acs-1 (Medium-chain acyl-CoA ligase ACSF2, mitochondrial)
- acs-4 (long-chain-fatty-acid--CoA ligase)
- fat-1 (Omega-3 fatty acid desaturase fat-1)
- klf-3 (Kruppel-like factor 3)
- let-721 (Electron transfer flavoprotein-ubiquinone oxidoreductase, mitochondrial)
- maa-1 (ACB domain-containing protein)
- mboa-6 (Lysophospholipid acyltransferase 5)
- mdt-15 (Mediator of RNA polymerase II transcription subunit 15)
- nhr-25 (Nuclear hormone receptor family member nhr-25)
- nhr-64 (Nuclear hormone receptor family member nhr-64)
- prdx-2 (Peroxiredoxin prdx-2)
- tmem-135 (Transmembrane protein 135 homolog)

Gene list: acyl-CoA metabolic process (GO:0006637)
